PMC7299312-pgen.1008601.s017.xlsx-Normal DM DE association-Unnamed 8 DMPK
Homo sapiens, Enrichr library Rummagene kinases

Study: PMC7299312
Set type: gene sets mined from supplementary tables of open-access papers
Resource: https://rummagene.com/

Genes (17):
CLHC1, PTPRN2, FNDC3B, TENM2, STX2, EXOC4, AKAP13, SLC9C1, CACNA2D1, CNTNAP2, UBR1, INO80D, SLC8A1, ARHGAP10, NBEA, ZC3HC1, RGS7
